Organism: Mus musculus
Source: miEAA, NPInter mature

microRNAs (4):
mmu-miR-193a-3p mmu-miR-31-5p mmu-miR-1962 mmu-miR-744-5p

microRNA set: NONMMUG015364
